Disease: mucosulfatidosis
Species: Homo sapiens
Database: GenCC gene-disease validity submissions
Identifier: MONDO:0010088

Genes (1):
- SUMF1 (sulfatase modifying factor 1): definitive (autosomal recessive, ClinGen) PMID:12757705 PMID:12757706; strong (autosomal recessive, Genomics England PanelApp); strong (autosomal recessive, Labcorp Genetics (formerly Invitae)) PMID:12757705 PMID:12757706; supportive (autosomal recessive, Orphanet) PMID:17657823; 3 more
